Organism: Homo sapiens
Source: Harmonizome dataset GO Biological Process Annotations 2023
Set type: biological process
Association: gene-biological process associations from curated gene annotations
Measurement: association by literature curation

Genes (10):
GOLGA2, GBF1, PLK3, STK25, VCPIP1, CDK1, YWHAZ, STX5, VRK1, PDCD10

Set: Golgi inheritance
The partitioning of Golgi apparatus between daughter cells at cell division. (Gene Ontology, GO_0048313)
Link: http://amigo.geneontology.org/amigo/term/GO_0048313
